GO term: intracellular protein localization
Species: Sus scrofa
Database: Gene Ontology annotations
Description: Any process in which a protein is transported to, or maintained in, a specific location.
Identifier: GO:0008104
Synonyms: cellular protein localisation; cellular protein localization; protein localisation
Parent terms: is a macromolecule localization
Child terms with annotated genes: intracellular protein transport (373); protein transport (523); protein import into peroxisome matrix, docking (1); protein localization to organelle (455); protein localization to cell surface (14); protein localization to phagophore assembly site (10); protein localization to myelin sheath abaxonal region (1); apical protein localization (4); maintenance of protein location (30); protein insertion into membrane (42); protein localization to somatodendritic compartment (1); protein localization to membrane (176); protein localization to cell division site (2); protein localization to axon (1); protein localization to cell junction (48); protein localization to cell leading edge (1); protein localization to cytosolic proteasome complex (1); protein localization to perinuclear region of cytoplasm (7); protein localization to cell periphery (132)
Aspect: biological process
Further genes annotated only to more specific terms: 933
Evidence codes: IBA biological aspect of ancestor; IEA electronic annotation; ISS sequence or structural similarity

Genes annotated directly (4):
- NR0B1 (nuclear receptor subfamily 0 group B member 1): involved in, IEA; ISS
- RAP2B (RAP2B, member of RAS oncogene family): involved in, ISS
- MYO7A (myosin VIIA): involved in, IEA; ISS
- MYO6 (myosin VI): involved in, IEA; ISS

Genes annotated directly: involved in, IEA (49):
AKAIN1 ANK2 AP4B1 AP4E1 AP4M1 ARFIP1 AXIN2 BIN3 C2CD5 CCDC120 CCDC68 CEP250 CEP78 CPE CRACR2A CROCC CUTA DDX42 DOC2B DUOXA1 DUOXA2 ESAM FBN1 FOXJ1 GJA1
GRID2 HAP1 ITSN1 LAMTOR2 LAMTOR3 LRRK2 MGAT3 MPP4 NIN NIPBL NPM1 PHYHIP PRPF19 RAB13 RAP2A RRAGA RRAGB SEC16A SPTSSA TNS4 TRIM3 ULK1 VPS54 WNT5A

Genes annotated directly: involved in, IBA (24):
SEPTIN1, YWHAG, EXOC8, SEPTIN4, SEPTIN10, AMN, AKAP11, ODR4, YWHAH, PARD3B, SEPTIN9, SEPTIN11, HEATR5B, AKAP10, SEPTIN7, SEPTIN2, BBS7, SEPTIN14, ZDHHC18, A0A8W4FDW1, SEPTIN5, AKAP4, NPHP1, PARD3
